# SIN3A_A549_hg19_2 (part 1 of 2)

Organism: Homo sapiens
Source: Harmonizome dataset ENCODE Transcription Factor Binding Site Profiles
Set type: transcription factor binding site profile
Association: gene-transcription factor binding site profile associations by binding of transcription factor near transcription start site of gene in cell line
Measurement: transcription factor DNA-binding by ChIP-seq

Genes (5326):
AAAS, AAGAB, AAK1, AAMDC, AAMP, AAR2, AARS1, AARS2, AARSD1, AATF, ABCA1, ABCA15P, ABCA17P, ABCA3, ABCB10, ABCB6, ABCB8, ABCC2, ABCC3, ABCD4, ABCE1, ABHD11, ABHD12, ABHD15, ABHD17B,
ABHD17C, ABHD2, ABHD4, ABHD5, ABITRAM, ABT1, ABTB2, ABTB3, ACACA, ACAD10, ACADSB, ACADVL, ACBD4, ACBD5, ACBD6, ACCS, ACD, ACE, ACLY, ACO2, ACOT2, ACOT8, ACOX1, ACOX3, ACP2,
ACSL3, ACTG1, ACTMAP, ACTN3, ACTN4, ACTR1A, ACTR2, ACTR3, ACTR6, ACY1, ADAM10, ADAM15, ADAM17, ADAMTS10, ADAT1, ADAT2, ADCK1, ADCK5, ADCY3, ADGRF3, ADGRG6, ADGRL1, ADI1, ADISSP, ADK,
ADM, ADNP, ADPGK, ADPRM, ADPRS, ADRM1, AEN, AFF1, AFG2A, AFMID, AFTPH, AGAP3, AGBL3, AGBL5, AGFG2, AGK, AGO2, AGTRAP, AHCTF1, AHCYL2, AHNAK, AHSA1, AHSA2P, AIDA, AIFM1,
AIMP2, AIP, AJUBA, AK2, AK8, AKAP1, AKAP13, AKIRIN2, AKR1B1, AKR1B10, AKR1B15, AKR1C1, AKT1S1, AKT2, ALAD, ALDH16A1, ALDH1A1, ALDH3A1, ALDH3A2, ALDH3B1, ALDH6A1, ALDH7A1, ALDOA, ALG10, ALG10B,
ALG2, ALG3, ALG8, ALKBH1, ALKBH2, ALKBH5, ALKBH6, ALMS1, ALOXE3, AMACR, AMD1, AMDHD1, AMDHD2, AMIGO2, AMMECR1L, AMN1, AMOTL2, AMZ2P1, ANAPC1, ANAPC10, ANAPC13, ANAPC15, ANAPC16, ANAPC2, ANAPC5,
ANAPC7, ANG, ANGPTL4, ANGPTL5, ANKFY1, ANKHD1, ANKHD1-EIF4EBP3, ANKIB1, ANKLE2, ANKMY2, ANKRA2, ANKRD1, ANKRD11, ANKRD12, ANKRD13A, ANKRD13B, ANKRD13D, ANKRD18A, ANKRD20A4P, ANKRD27, ANKRD33B, ANKRD36, ANKRD40, ANKRD42, ANKRD46,
ANKS1A, ANKS3, ANKZF1, ANLN, ANO6, ANP32A, ANP32E, ANTKMT, ANTXR1, ANXA1, ANXA11, ANXA2, ANXA2R, ANXA4, ANXA7, AP1G1, AP2A1, AP2B1, AP2S1, AP3B1, AP3D1, AP3M1, AP3S1, AP3S2, AP4B1,
AP4E1, AP4M1, AP4S1, AP5M1, AP5S1, AP5Z1, APAF1, APBB3, APEX1, APH1B, APLF, APLP1, APOE, APOL2, APOLD1, APOM, APPBP2, APPL2, APRT, APTX, AQP3, AQR, AREL1, ARF3, ARF4,
ARF6, ARFGAP2, ARFGEF1, ARFIP2, ARFRP1, ARHGAP1, ARHGAP11A, ARHGAP11B, ARHGAP12, ARHGAP19, ARHGAP19-SLIT1, ARHGAP21, ARHGAP27, ARHGAP33, ARHGAP5, ARHGAP5-AS1, ARHGDIA, ARHGEF1, ARHGEF17, ARID2, ARID4A, ARID4B, ARIH1, ARIH2, ARIH2OS,
ARL1, ARL14EP, ARL16, ARL2, ARL2-SNX15, ARL2BP, ARL3, ARL4A, ARL4C, ARL6IP1, ARL6IP4, ARL6IP5, ARL6IP6, ARL8B, ARMC1, ARMC10, ARMC5, ARMC7, ARMCX5, ARMCX5-GPRASP2, ARPC1A, ARPC3, ARPC4, ARPC4-TTLL3, ARPC5,
ARPP19, ARRB2, ARRDC1-AS1, ARRDC3, ARV1, ASAH1, ASAP1, ASB16-AS1, ASB3, ASB6, ASB7, ASB8, ASCC1, ASH1L, ASH2L, ASPH, ASPHD1, ASPM, ASPSCR1, ASXL1, ASXL2, ATAD1, ATAD2, ATAD2B, ATAD5,
ATE1, ATF1, ATF2, ATF4, ATF5, ATF6, ATF7, ATF7IP, ATG101, ATG12, ATG13, ATG14, ATG16L1, ATG16L2, ATG2A, ATG3, ATG9A, ATIC, ATL2, ATL3, ATN1, ATOSA, ATOSB, ATP2A2, ATP5F1B,
ATP5F1E, ATP5MC1, ATP5MC2, ATP5MC3, ATP5MF, ATP5MF-PTCD1, ATP5MG, ATP5MJ, ATP5MK, ATP5PD, ATP6V0A1, ATP6V0D1, ATP6V0E1, ATP6V1A, ATP6V1C1, ATP6V1D, ATP6V1G1, ATP6V1G2, ATP6V1H, ATPAF2, ATPSCKMT, ATR, ATRAID, ATXN1, ATXN10,
ATXN2, ATXN2L, ATXN3, ATXN7L1, ATXN7L2, ATXN7L3B, AUP1, AURKA, AURKAIP1, AURKB, AVPI1, AXDND1, AXL, AZIN1, B3GALNT2, B3GALT4, B3GAT3, B3GNT1, B4GALT1, B4GALT3, B9D1, B9D2, BABAM2, BACC1, BAD,
BAG3, BAG4, BAMBI, BANF1, BANP, BARHL1, BASP1, BASP1-AS1, BAX, BAZ1A, BAZ1B, BAZ2A, BAZ2B, BBC3, BBIP1, BBS1, BBS10, BBS12, BBS4, BBS5, BCAS3, BCAT2, BCDIN3D, BCKDHA, BCL10,
BCL2A1, BCL2L12, BCL3, BCL6, BCL7A, BCL9L, BCS1L, BDNF-AS, BDP1, BECN1, BFAR, BFSP1, BHLHE40, BICC1, BICD2, BICDL3P, BIN1, BIN3, BIRC2, BIRC3, BIRC5, BIRC6, BKGD, BLCAP, BLM,
BLOC1S1, BLOC1S1-RDH5, BLOC1S2, BLOC1S3, BLTP3B, BLVRB, BLZF1, BMPR1A, BMPR2, BMS1, BMS1P4, BNIP1, BNIP2, BNIP3L, BOD1, BOLA2, BOLA2B, BOP1, BORA, BORCS5, BORCS7, BORCS7-ASMT, BORCS8, BORCS8-MEF2B, BPGM,
BPNT1, BRAP, BRCA1, BRD10, BRD3OS, BRD8, BRD9, BRF2, BRI3BP, BRIP1, BRIX1, BRK1, BRMS1, BROX, BRPF1, BTAF1, BTBD10, BTD, BTF3, BTG1, BTRC, BUB1B, BUD31, BYSL, BZW1,
BZW2, C10orf88, C11orf24, C11ORF48, C11orf58, C11orf68, C12orf43, C12orf57, C12orf60, C15orf40, C15orf61, C16orf46, C16orf95, C17orf100, C17orf58, C17orf75, C18orf32, C18orf63, C19orf12, C19orf33, C19orf47, C19orf48P, C19orf73, C1GALT1, C1orf56,
C1QBP, C1RL, C1RL-AS1, C20orf203, C20orf96, C22orf23, C2CD3, C2CD5, C2orf42, C2orf68, C2orf69, C2orf76, C3orf38, C4orf46, C5orf15, C5orf24, C5orf34, C6orf120, C6orf52, C6orf62, C8orf58, C8orf82, C9orf163, C9orf43, C9orf78,
C9orf85, CA12, CACNA1G, CACNB3, CACNG6, CACYBP, CAD, CAGE1, CALCOCO1, CALCOCO2, CALM1, CALM2, CALM3, CAMK2D, CAMKK1, CAMKK2, CAMKMT, CAMLG, CAMTA2, CAND1, CAP1, CAPN2, CAPNS1, CAPS2, CARD16,
CARD8, CARD8-AS1, CARF, CARHSP1, CARS1, CASC2, CASC3, CASKIN2, CASP9, CAST, CASTOR2, CASTOR3P, CATSPERG, CATSPERZ, CAV1, CAV2, CAVIN1, CBFB, CBLL1, CBX1, CBX3, CBX4, CBX5, CBX8, CCAR2,
CCDC106, CCDC107, CCDC12, CCDC121, CCDC137, CCDC142, CCDC144BP, CCDC146, CCDC150, CCDC159, CCDC174, CCDC191, CCDC25, CCDC34, CCDC38, CCDC40, CCDC43, CCDC47, CCDC57, CCDC59, CCDC61, CCDC7, CCDC77, CCDC80, CCDC83,
CCDC85B, CCDC86, CCDC88A, CCDC9, CCDC90B, CCDC97, CCM2, CCN1, CCNA2, CCNB1, CCNB2, CCNC, CCND1, CCNE2, CCNG1, CCNG2, CCNH, CCNI, CCNL1, CCNL2, CCNT1, CCNT2, CCNYL1, CCPG1, CCT2,
CCT3, CCT4, CCT5, CCT6A, CCT6B, CCT7, CD151, CD164, CD2BP2, CD44, CD55, CD63, CD68, CD8A, CDC123, CDC14A, CDC20, CDC25A, CDC25B, CDC25C, CDC26, CDC27, CDC37, CDC37L1, CDC42BPA,
CDC42EP1, CDC42EP3, CDC42EP4, CDC42SE1, CDC50A, CDC6, CDC73, CDCA2, CDCA3, CDCA4, CDCA5, CDCA7, CDCA8, CDIPT, CDK1, CDK10, CDK11A, CDK11B, CDK12, CDK13, CDK19, CDK2AP2, CDK4, CDK5, CDK5RAP1,
CDK5RAP2, CDK5RAP3, CDK6, CDK7, CDKL3, CDKN1B, CDKN2AIP, CDKN2C, CDON, CDR2L, CDV3, CEBPB, CEBPG, CEBPZ, CELSR3, CEMP1, CENPA, CENPE, CENPF, CENPH, CENPK, CENPL, CENPN, CENPP, CENPQ,
CENPS, CENPS-CORT, CENPU, CENPW, CEP120, CEP126, CEP135, CEP170, CEP250, CEP290, CEP350, CEP44, CEP55, CEP57L1, CEP63, CEP89, CEP95, CERS5, CERT1, CETN3, CETN4P, CFAP119, CFAP20, CFAP210, CFAP298,
CFAP410, CFAP418, CFAP43, CFAP52, CFAP57, CFAP61, CFAP65, CFAP69, CFAP70, CFAP97D1, CFDP1, CFL1, CFL1P1, CFLAR, CGB1, CGGBP1, CHAC2, CHAF1A, CHCHD2, CHCHD4, CHCHD5, CHD2, CHD3, CHEK1, CHFR,
CHGB, CHMP1A, CHMP1B, CHMP2A, CHMP3, CHMP4A, CHORDC1, CHP1, CHRAC1, CHRNE, CHST11, CHST12, CHTOP, CHUK, CIAO2A, CIAO3, CIAPIN1, CIB1, CIC, CIDECP1, CIMAP1B, CIMIP5, CINP, CIP2A, CIPC,
CIRBP, CIRBP-AS1, CIRSR, CISD1, CISD2, CISD3, CITED2, CIZ1, CKAP2L, CKS1B, CKS2, CLASP1, CLASRP, CLCF1, CLCN2, CLCN7, CLDN12, CLDN6, CLDND2, CLEC16A, CLHC1, CLIP1, CLIP4, CLK1, CLK2,
CLN3, CLNS1A, CLP1, CLPB, CLPTM1, CLPX, CLSPN, CLTA, CLTC, CLU, CLUH, CMC2, CMIP, CMSS1, CMTM3, CMTR2, CNNM2, CNOT1, CNOT10, CNOT11, CNOT12, CNOT2, CNOT3, CNOT4, CNOT8,
CNOT9, CNP, CNPPD1, CNPY2, CNPY4, CNST, CNTD1, CNTROB, COA1, COA3, COA4, COA5, COA6, COA7, COASY, COG3, COG4, COG7, COG8, COIL, COL1A1, COL5A2, COL7A1, COMMD1, COMMD2,
COMMD4, COMMD5, COMMD9, COMTD1, COP1, COPA, COPB1, COPE, COPS2, COPS3, COPS4, COPS5, COPS7A, COPS7B, COPS8, COPZ1, COQ10A, COQ10B, COQ4, COQ5, COQ6, COQ7, COQ8A, COQ8B, COQ9,
COTL1, COX10, COX11, COX14, COX15, COX16, COX19, COX20, COX5A, COX6A1, COX6B1, COX7A2, COX7A2L, COX7B, COX8A, COXFA4, COXFA4L2, CPEB3, CPEB4, CPLX2, CPNE1, CPPED1, CPSF1, CPSF2, CPSF3,
CPSF7, CRADD, CRAT, CRCP, CREB1, CREB3L4, CREBL2, CREBRF, CREBZF, CRELD1, CRH, CRIM1, CRIP1, CRK, CRKL, CRLF3, CRLS1, CRTC2, CRY1, CRY2, CRYM, CRYZ, CS, CSAD, CSE1L,
CSKMT, CSNK1A1, CSNK1D, CSNK1G1, CSNK1G3, CSNK2A1, CSPP1, CSRNP1, CSTF1, CSTF2T, CSTF3, CSTPP1, CT62, CTC1, CTDNEP1, CTDSP1, CTDSP2, CTDSPL2, CTH, CTNNA1, CTNNAL1, CTNNB1, CTNND1, CTNS, CTPS1,
CTR9, CTSA, CTSF, CTU1, CTU2, CUEDC1, CUEDC2, CUL2, CUTC, CWC22, CWC25, CWC27, CWF19L1, CYB561A3, CYB561D1, CYB5B, CYB5D1, CYB5D2, CYB5R4, CYBA, CYBRD1, CYC1, CYCS, CYFIP1, CYP24A1,
CYP26A1, CYP2R1, CYP2S1, CYP4F12, CYP51A1, CYREN, CYRIB, CYTH2, CYTH3, CYTOR, CZIB, D2HGDH, DACT3, DAGLB, DALRD3, DAP3, DAPK3, DARS1, DARS2, DAW1, DAZAP2, DBF4, DBF4B, DBI, DBNL,
DBP, DBT, DCAF10, DCAF11, DCAF13, DCAF16, DCAF17, DCAF4, DCAF5, DCAF6, DCAF7, DCAF8, DCAKD, DCBLD2, DCDC1, DCLRE1A, DCLRE1B, DCLRE1C, DCP1A, DCP2, DCPH1, DCTN1, DCTN5, DCTN6, DCTPP1,
DCXR, DDAH2, DDB1, DDB2, DDIAS, DDIT3, DDIT4, DDRGK1, DDTL, DDX1, DDX11, DDX11L10, DDX11L2, DDX12P, DDX18, DDX19A, DDX20, DDX21, DDX25, DDX28, DDX31, DDX39B, DDX3X, DDX41, DDX42,
DDX46, DDX47, DDX49, DDX5, DDX50, DDX51, DDX54, DDX55, DDX56, DDX59, DDX60L, DEAF1, DECR1, DECR2, DEDD, DEDD2, DELE1, DENND3, DENND4A, DENND4B, DENND5B, DENR, DEPDC1B, DEPTOR, DERL2,
DESI1, DET1, DGAT1, DGUOK, DHCR7, DHDDS, DHFR2, DHPS, DHRS1, DHRS13, DHRS3, DHRS4L1, DHTKD1, DHX29, DHX33, DHX34, DHX37, DHX40, DHX57, DHX8, DHX9, DIABLO, DIAPH1, DIDO1, DIMT1,
DIPK2A, DIS3, DIS3L, DKFZP434J0226, DKK1, DKKL1, DLAT, DLEU1, DLG2, DLG4, DLGAP5, DLST, DLX1, DLX2, DMAC2, DMAP1, DMTF1, DMXL1, DNA2, DNAAF10, DNAAF11, DNAAF19, DNAAF2, DNAAF3, DNAAF4-CCPG1,
DNAAF8, DNAAF9, DNAH2, DNAH7, DNAI7, DNAJA3, DNAJB1, DNAJB11, DNAJB12, DNAJB2, DNAJB4, DNAJB5, DNAJB9, DNAJC14, DNAJC16, DNAJC17, DNAJC2, DNAJC24, DNAJC25, DNAJC25-GNG10, DNAJC27, DNAJC27-AS1, DNAJC7, DNAJC9, DNAJC9-AS1,
DNLZ, DNM1, DNM1P41, DNM2, DNMT1, DNMT3A, DNTTIP2, DOCK5, DOLK, DPAGT1, DPCD, DPF2, DPH1, DPH2, DPH3, DPH7, DPM1, DPM2, DPP3, DPP8, DPP9, DPY19L3, DPY19L4, DPY30, DRAP1,
DRC2, DRC3, DRC4, DRC8, DRG2, DSTN, DSTYK, DTD2, DTL, DTWD1, DUS2, DUS3L, DUSP1, DUSP10, DUSP11, DUSP14, DUSP3, DUSP4, DUSP5, DUSP5P1, DUSP6, DVL2, DXO, DYNC1I2, DYNC1LI1,
DYNC2I1, DYNC2LI1, DYNLL1, DYNLRB2, DYRK1B, DYRK2, DZANK1, DZIP3, E2F3, E2F6, E4F1, EAF1, EAF2, EAPP, EARS2, EBAG9, EBF1, EBNA1BP2, ECD, ECE2, ECH1, ECHDC1, ECI1, ECSIT, EDC3,
EDC4, EDEM2, EDEM3, EDN1, EDRF1, EED, EEF1A1, EEF1AKMT2, EEF1AKMT3, EEF1B2, EEF1D, EEF1G, EEF2, EEF2K, EEIG1, EFCAB10, EFCAB13, EFCAB7, EFHC1, EFHD1, EFL1, EFNA1, EFNA5, EFR3B, EFTUD2,
EGLN2, EHBP1L1, EHD1, EHD2, EHMT1, EID2, EID2B, EID3, EIF1, EIF1AD, EIF2A, EIF2AK3, EIF2B1, EIF2B3, EIF2B4, EIF2D, EIF2S1, EIF2S3, EIF3A, EIF3B, EIF3CL, EIF3E, EIF3F, EIF3G, EIF3H,
EIF3K, EIF3L, EIF3M, EIF4A1, EIF4A2, EIF4A3, EIF4B, EIF4E2, EIF4EBP1, EIF4EBP3, EIF4G2, EIF5, EIF5A, EIF5B, EIF6, EIPR1, ELAC2, ELF3, ELMO3, ELMOD3, ELOVL1, ELOVL6, ELP1, ELP2, ELP3,
ELP5, EMC1, EMC10, EMC3, EMC4, EMC6, EMC7, EME1, EME2, EMG1, EML6, EMP1, EMP3, EMSY, ENAH, ENC1, ENDOG, ENDOV, ENKUR, ENO1, ENO1-AS1, ENO3, ENO4, ENOPH1, ENSA,
ENTR1, ENY2, EOLA1, EP400, EPAS1, EPB41L4A-AS1, EPB41L4B, EPC1, EPCIP-AS1, EPHA2, EPHB4, EPM2AIP1, EPN1, EPN2, EPRS1, EPS8L2, ERAL1, ERBB2, ERBB3, ERBIN, ERC1, ERCC1, ERCC5, ERCC6, ERCC6L2,
ERCC6L2-AS1, EREG, ERF, ERG28, ERGIC2, ERH, ERI1, ERI2, ERLEC1, ERLIN1, ERP29, ERP44, ERRFI1, ESCO1, ESCO2, ESF1, ESPL1, ESRP2, ESRRA, ESYT1, ETF1, ETFA, ETFB, ETFDH, ETFRF1,
ETNK1, ETV4, ETV6, EXD1, EXD2, EXD3, EXO1, EXOC5, EXOC7, EXOC8, EXOSC2, EXOSC3, EXOSC4, EXOSC5, EXOSC6, EYA3, EZH1, F2RL1, FAAP100, FAAP24, FABP5P3, FADD, FADS1, FADS2, FAF1,
FAF2, FAHD1, FAIM, FAM111A, FAM114A2, FAM120A, FAM120AOS, FAM135A, FAM149B1, FAM161A, FAM161B, FAM162A, FAM168A, FAM174A, FAM177A1, FAM185A, FAM193B, FAM201A, FAM216A, FAM219B, FAM220A, FAM222A, FAM227B, FAM234A, FAM24B,
FAM24B-CUZD1, FAM32A, FAM3C, FAM53C, FAM89B, FANCA, FANCD2, FANCG, FANCI, FANCL, FANCM, FARSB, FASN, FASTKD2, FASTKD4, FASTKD5, FAU, FBF1, FBL, FBXL13, FBXL15, FBXL17, FBXL18, FBXL19, FBXL19-AS1,
FBXL20, FBXL6, FBXL9P, FBXO11, FBXO16, FBXO17, FBXO22, FBXO28, FBXO3, FBXO31, FBXO32, FBXO36, FBXO45, FBXO46, FBXO48, FBXO5, FBXO8, FBXW8, FBXW9, FCF1, FDPS, FDX2, FDXR, FEM1B, FEN1,
FERRY3, FEZ2, FGD6, FGF7P6, FGFR1OP2, FGGY, FGL1, FH, FIBP, FIGLA, FIGN, FIS1, FITM2, FIZ1, FKBP10, FKBP14, FKBP1A, FKBP1A-SDCBP2, FKBP3, FLAD1, FLCN, FLII, FLJ13224, FLJ21408, FLJ33534,
FLJ37035, FLJ42351, FLNB, FLVCR1, FLVCR1-DT, FLYWCH2, FMC1, FMNL2, FMNL3, FN3KRP, FNBP4, FNIP1, FNTB, FOS, FOSB, FOSL1, FOSL2, FOXA2, FOXA3, FOXD1, FOXD2, FOXJ1, FOXM1, FOXN2, FOXP4,
FRA10AC1, FRAT1, FRAT2, FRG1, FRS2, FSAF1, FSCN1, FTH1, FTL, FTO, FTSJ3, FUBP1, FUS, FUT2BP, FUZ, FZD2, FZR1, G2E3, G3BP1, G6PC3, G6PD, GABARAP, GABARAPL1, GABPB1, GABPB1-IT1,
GABPB2, GABRB3, GADD45A, GADD45B, GAK, GALE, GALK1, GALK2, GALM, GALNS, GALNT4, GANC, GAPDH, GAPVD1, GAR1, GARIN5A, GARIN5B, GARRE1, GARS1, GART, GAS5, GATAD1, GATAD2B, GATC, GBA1,
GBA1LP, GBE1, GBF1, GCC2, GCDH, GCLC, GCN1, GCNT3, GDAP1, GDF9, GDPGP1, GEMIN5, GEMIN6, GEMIN7, GEN1, GET4, GFER, GFM1, GFM2, GFUS, GGA3, GGCT, GGCX, GGNBP2, GGPS1,
GHDC, GHITM, GID4, GID8, GIN1, GINS1, GINS3, GIT1, GJA1, GLB1L, GLCE, GLE1, GLI1, GLOD4, GLRX, GLRX2, GLRX5, GLS, GLTPD2, GLUD1, GMCL1, GMEB2, GMNN, GMPPA, GNA13,
GNB2, GNG12, GNL3, GNL3L, GNPAT, GNPTG, GNS, GOLGA1, GOLGA2, GOLGA3, GOLGB1, GOLIM4, GOLPH3L, GOLT1B, GORAB, GORASP2, GOSR1, GOSR2, GOT2, GPAA1, GPALPP1, GPAM, GPATCH1, GPATCH11, GPATCH2,
GPATCH3, GPATCH4, GPATCH8, GPBP1, GPBP1L1, GPC1, GPD1L, GPHRB, GPI, GPN1, GPN3, GPR107, GPR137, GPR39, GPRASP3, GPRC5A, GPRC5C, GPS2, GPX1, GPX4, GRAMD1A, GRAMD2A, GRB2, GRIN2D, GRIPAP1,
GRK4, GRN, GRPEL1, GRPEL2, GRWD1, GSE1, GSK3A, GSPT1, GSR, GSS, GSTCD, GSTO2, GSTZ1, GTF2A1, GTF2A2, GTF2B, GTF2E1, GTF2E2, GTF2H1, GTF2H2, GTF2H2C, GTF2H2C_2, GTF2H3, GTF2I, GTF2IP1,
GTF2IRD2B, GTF3C2, GTF3C3, GTF3C4, GTF3C5, GTPBP10, GTPBP3, GTPBP8, GTSE1, GTSE1-DT, GUCD1, GULP1, GUSB, GYS1, H1-10, H1-10-AS1, H1-2, H1-3, H1-4, H2AC11, H2AC12, H2AC13, H2AC14, H2AC15, H2AC17,
H2AC18, H2AC19, H2AC20, H2AC21, H2AC25, H2AC4, H2AC6, H2AJ, H2AX, H2AZ1, H2AZ2, H2BC10, H2BC11, H2BC12, H2BC13, H2BC14, H2BC15, H2BC17, H2BC18, H2BC20P, H2BC21, H2BC26, H2BC4, H2BC5, H3-3A,
H3-3B, H3C1, H3C10, H3C11, H3C12, H3C13, H3C14, H3C15, H3C2, H3C8, H3P6, H4C1, H4C11, H4C12, H4C13, H4C14, H4C15, H4C16, H4C2, H4C3, H4C4, H4C5, H4C8, H4C9, HACD2,
HACL1, HADHA, HADHB, HAGH, HAPSTR1, HARBI1, HARS1, HARS2, HAS2, HAS3, HASPIN, HAT1, HAUS4, HAUS5, HAUS6, HAUS8, HAVCR1, HAX1, HBP1, HCFC1R1, HCFC2, HCG11, HDAC5, HDAC7, HDLBP,
HEATR1, HEATR5A, HEATR5B, HEATR6, HECTD3, HELB, HELLS, HELQ, HERC1, HERC4, HERPUD1, HES1, HES3, HES7, HEXA, HEXA-AS1, HEXIM1, HEXIM2, HGS, HIBADH, HIBCH, HIF1A, HIF1AN, HIGD2A, HIGD2B,
HINT1, HINT2, HINT3, HIPK1, HIPK3, HIRA, HIRIP3, HIVEP1, HJURP, HMBOX1, HMBS, HMG20A, HMG20B, HMGA2, HMGB1, HMGB2, HMGCS1, HMGN2, HMGN4, HMGXB3, HMMR, HMOX1, HNF1A, HNF1B, HNRNPA0,
HNRNPA1, HNRNPA1L2, HNRNPA1P10, HNRNPA2B1, HNRNPA3, HNRNPAB, HNRNPC, HNRNPD, HNRNPDL, HNRNPF, HNRNPH1, HNRNPH3, HNRNPK, HNRNPL, HNRNPLL, HNRNPU, HNRNPUL1, HNRNPUL2, HNRNPUL2-BSCL2, HOMER1, HOXB6, HOXB7, HOXC13, HOXC4, HOXC5,
HOXC6, HPCAL1, HPD, HPS3, HPS5, HRH1, HROB, HSD17B11, HSD17B14, HSD3B7, HSDL2, HSF1, HSP90AB1, HSP90B1, HSPA1L, HSPA2, HSPA4, HSPA5, HSPA6, HSPA8, HSPA9, HSPB1, HSPB6, HSPB9, HSPBAP1,
HSPBP1, HSPD1, HSPE1, HSPE1-MOB4, HSPH1, HTR5A, HTRA2, HUS1, HYCC1, HYCC2, HYKK, HYPK, IAH1, IARS1, IBA57, IBTK, ICE1, ICE2, ID1, ID2, IDH3A, IDH3B, IER3, IER5, IFI35,
IFIT5, IFT140, IFT172, IFT20, IFT38, IFT46, IFT52, IFT56, IFT70A, IFT80, IFT81, IFTAP, IGF1R, IGF2BP1, IGF2BP3, IGFBP4, IGFBP6, IGFLR1, IGHMBP2, IK, IKBIP, IKBKG, IKZF5, IL11, IL11RA,
IL4I1, ILF2, ILF3, ILK, IMMT, IMP3, IMP4, IMPDH2, INAFM1, INAVA, INCENP, INF2, ING1, ING2, ING4, INKA2, INO80, INO80B, INO80B-WBP1, INO80D, INO80E, INPP5K, INSIG1, INSM2, INTS1,
INTS10, INTS12, INTS13, INTS14, INTS15, INTS2, INTS4, INTS5, INTS6, INTS7, INTS8, INTS9, INVS, IPMK, IPO4, IPO7, IPPK, IQCB1, IQCH, IQGAP3, IQSEC3, IQUB, IRAG1-AS1, IRAK2, IREB2,
IRF2BP1, IRF2BP2, IRF2BPL, IRF3, IRF9, IRGQ, ISCA1, ISCU, ISG20, ISL2, IST1, ISY1, ISY1-RAB43, ITFG2, ITGA3, ITGAV, ITGB1, ITGB1BP1, ITGB3BP, ITPA, ITPKC, IWS1, JADE1, JADE2, JAG1,
JAK2, JKAMP, JMJD4, JMJD6, JMJD8, JOSD2, JPT1, JPX, JRK, JUN, JUNB, JUP, KANSL2, KANSL3, KARS1, KAT2A, KAT2B, KAT5, KAT6A, KAT7, KATNBL1, KAZALD1, KBTBD2, KBTBD4, KCNC3,
KCNG3, KCNH4, KCTD10, KCTD11, KCTD15, KCTD2, KCTD5, KCTD7, KCTD9, KDELR1, KDM1A, KDM2B, KDM3A, KDM3B, KDM4A, KDM4C, KDM5A, KDM5B, KDM5C, KDM7A, KDM8, KDSR, KHDC4, KHK, KIAA0319L,
KIAA0586, KIAA0753, KIAA0825, KIAA1143, KIAA1958, KICS2, KIF11, KIF14, KIF15, KIF16B, KIF18A, KIF18B, KIF1B, KIF20A, KIF20B, KIF22, KIF23, KIF24, KIF27, KIF2C, KIF4A, KIF9, KIFBP, KIFC2, KIFC3,
KLF10, KLF4, KLF5, KLF6, KLF7, KLF9, KLHDC10, KLHL12, KLHL18, KLHL20, KLHL21, KLHL28, KLHL5, KLLN, KMO, KMT2C, KMT2D, KMT2E, KMT5A, KMT5B, KMT5C, KNL1, KNTC1, KPNA1, KPNA2,
KPNA5, KPNA6, KPNA7, KPNB1, KPTN, KRIT1, KRR1, KRT18, KRT7, KRT8, KRT80, KRTCAP2, KTN1, KTN1-AS1, KYAT1, KYNU, L1CAM, L3HYPDH, LACTB, LACTB2, LAMA5, LAMB1, LAMC1, LAMP1, LAMTOR1,
LAMTOR2, LAMTOR3, LAMTOR5, LANCL2, LAPTM4A, LARP4, LARP7, LARS1, LARS2, LAS1L, LASP1, LBH, LBR, LBX2, LDAH, LDHA, LDHB, LDLR, LENG1, LENG8, LENG9, LEO1, LETM2, LETMD1, LGALS8-AS1,
LGI4, LGR4, LHFPL2, LIAS, LIAT1, LIG1, LIG3, LIMS1, LIN37, LIN52, LIN7C, LINC00111, LINC00273, LINC00313, LINC00324, LINC00467, LINC00473, LINC00474, LINC00482, LINC00862, LINC01465, LINC01816, LINC03042, LINGO1, LINS1,
LIPT1, LIPT2, LLGL2, LLPH, LMAN2, LMCD1, LMF2, LMNA, LMNB1, LNP1, LNPEP, LOC100093631, LOC100128164, LOC100129361, LOC100130093, LOC100130451, LOC100130950, LOC100130987, LOC100131691, LOC100132215, LOC100132352, LOC100132356, LOC100133091, LOC100133315, LOC100268168,
LOC100270746, LOC100286922, LOC100287042, LOC100287944, LOC100289230, LOC100289361, LOC100289511, LOC100289561, LOC100294362, LOC100379224, LOC100506083, LOC100506469, LOC100506713, LOC100506746, LOC100506804, LOC100507217, LOC100507250, LOC100507501, LOC100507564, LOC100630918, LOC100630923, LOC143666, LOC145783, LOC148413, LOC153684,
LOC256880, LOC283922, LOC284080, LOC284950, LOC285074, LOC286059, LOC344967, LOC388242, LOC389247, LOC399715, LOC399815, LOC439994, LOC440028, LOC440434, LOC440600, LOC613038, LOC642361, LOC642846, LOC643339, LOC643770, LOC644656, LOC644961, LOC646626, LOC646862, LOC647323,
LOC648987, LOC652276, LOC653486, LOC654342, LOC728613, LOC728752, LOC81691, LOC91450, LOH12CR2, LONP2, LPIN1, LPXN, LRIG3, LRP10, LRP6, LRP8, LRPPRC, LRR1, LRRC24, LRRC27, LRRC28, LRRC37A3, LRRC41, LRRC46, LRRC49,
LRRC58, LRRC59, LRRC8A, LRRK1, LRSAM1, LRTOMT, LSG1, LSM1, LSM12, LSM14A, LSM3, LTA4H, LTAP1, LTO1, LUC7L2, LUC7L3, LURAP1L, LYPLA2, LYRM7, LYSMD1, LYST, LZTFL1, LZTS2, MACO1, MAD1L1,
MAD2L1, MAF1, MAFA, MAFG, MAFG-AS1, MAFK, MAGOH, MAGOHB, MAIP1, MAK16, MALAT1, MALL, MALSU1, MAML1, MAML3, MAMSTR, MAN1B1, MAN2A2, MAN2C1, MANBAL, MAP1LC3B, MAP2K1, MAP2K2, MAP2K3, MAP2K5,
MAP3K10, MAP3K11, MAP3K12, MAP3K14, MAP3K3, MAP3K7, MAP3K8, MAP4, MAP4K1, MAPK1IP1L, MAPK6, MAPK7, MAPK8IP2, MAPK8IP3, MAPKAPK5, MAPKAPK5-AS1, MARCHF4, MARCHF5, MARCHF6, MARCHF7, MARCHF8, MARF1, MARS1, MARVELD1, MASTL,
MAT2A, MATCAP1, MATCAP2, MATR3, MAVS, MAX, MAZ, MBD5, MBD6, MBLAC1, MBLAC2, MBNL1, MBOAT7, MBTD1, MBTPS2, MC1R, MCCC1, MCEE, MCL1, MCM10, MCM3, MCM4, MCM7, MCM8, MCOLN1,
MCRIP1, MCRS1, MDC1, MDH1, MDH1B, MDH2, MDM2, MDM4, MDP1, MED1, MED10, MED11, MED13L, MED16, MED17, MED18, MED19, MED20, MED22, MED24, MED25, MED29, MED31, MED7, MEF2A,
MEF2D, MEGF8, MEIG1, MEIOB, MEIS1, MEIS2, MELK, MEMO1, MEN1, MEPCE, MESD, MET, METAP1D, METAP2, METTL1, METTL13, METTL15, METTL16, METTL17, METTL23, METTL25, METTL26, METTL2A, METTL2B, METTL3,
METTL6, METTL8, METTL9, MEX3A, MFAP3, MFSD1, MFSD11, MFSD12, MGAT1, MGAT2, MGME1, MICAL2, MICALL2, MICU1, MID2, MIDEAS, MIEF2, MIEN1, MIF4GD, MINDY2, MINK1, MIPEP, MIR1181, MIR1204, MIR1253,
MIR1292, MIR141, MIR150, MIR153-1, MIR1538, MIR1539, MIR181A2HG, MIR1908, MIR191, MIR1914, MIR1915, MIR1915HG, MIR193B, MIR200C, MIR21, MIR22, MIR22HG, MIR29A, MIR30A, MIR3124, MIR3143, MIR3153, MIR3175, MIR3178, MIR3180-1,
MIR3180-2, MIR3184, MIR3190, MIR3191, MIR3193, MIR3199-1, MIR3199-2, MIR31HG, MIR320A, MIR33B, MIR3648-1, MIR3651, MIR3652, MIR3654, MIR3655, MIR3656, MIR3675, MIR3678, MIR3687-1, MIR3912, MIR3913-1, MIR3913-2, MIR3936, MIR423, MIR425,
MIR4258, MIR4426, MIR4434, MIR4442, MIR4466, MIR4470, MIR4472-2, MIR4479, MIR4482, MIR4492, MIR4505, MIR4519, MIR4521, MIR4522, MIR4523, MIR4530, MIR4531, MIR4638, MIR4647, MIR4651, MIR4665, MIR4707, MIR4727, MIR4738, MIR4749,
MIR4754, MIR4756, MIR4757, MIR4781, MIR4785, MIR484, MIR542, MIR554, MIR611, MIR614, MIR615, MIR632, MIR636, MIR638, MIR647, MIR659, MIR663A, MIR7-3, MIR7-3HG, MIR760, MIR92B, MIR933, MIR935, MIR99B, MIRLET7I,
MIS12, MIS18BP1, MISP, MITD1, MIX23, MKKS, MKLN1, MKRN2, MKS1, MLEC, MLF2, MLH1, MLLT10, MLLT11, MLPH, MLST8, MMAB, MMADHC, MMP24, MMS19, MMUT, MNAT1, MNS1, MNT, MOB1A,
MOB4, MOCS3, MOK, MON1B, MON2, MORF4L1, MORF4L2, MORN2, MORN4, MORN5, MPC2, MPDU1, MPHOSPH10, MPI, MPLKIP, MPRIP, MPV17, MPZL1, MRC2, MRGBP, MRM1, MRM3, MRNIP, MROH8, MRPL1,
MRPL10, MRPL11, MRPL12, MRPL13, MRPL15, MRPL17, MRPL20, MRPL21, MRPL22, MRPL24, MRPL27, MRPL30, MRPL33, MRPL34, MRPL35, MRPL36, MRPL38, MRPL40, MRPL41, MRPL42, MRPL43, MRPL44, MRPL45, MRPL45P2, MRPL46
